PCBL
Caenorhabditis elegans, WormBase anatomy annotations

Neuron, ending is sheath of postcloacal sensilla in male

Identifier: WBbt:0004406
Parent terms: is a PCB; part of cloacal ganglion; part of postcloacal sensillum left

Genes expressed here (7):
- cho-1 (High-affinity choline transporter 1): WBPaper00049020
- cysl-1 (Cysteine synthase 1): WBPaper00040881
- gar-3 (Muscarinic acetylcholine receptor gar-3): WBPaper00029114
- rig-6 (Contactin rig-6): WBPaper00041705
- unc-103 (Cyclic nucleotide-binding domain-containing protein;Potassium voltage-gated channel unc-103): WBPaper00005799
- unc-17 (Vesicular acetylcholine transporter unc-17): WBPaper00005027; WBPaper00049020
- unc-7 (Innexin;Innexin unc-7): WBPaper00047129
